microRNA set: RP11-259O18.4
Species: Homo sapiens
Database: miEAA, NPInter mature

microRNAs (4):
hsa-miR-135b-5p, hsa-miR-369-3p, hsa-miR-374c-5p, hsa-miR-760
